microRNA set: CSRNP2
Species: Homo sapiens
Database: miEAA, NPInter mature

microRNAs (1):
hsa-miR-125b-5p
